# ESR2 (estrogen receptor 2) (part 2 of 2)

Organism: Homo sapiens
Source: GTRD 20.06
Method: at least one ChIP-seq meta-cluster of the factor in the promoter, -1000 to +100 bp from the transcription start site

Bound genes, continued:
CA12, MIR7-3HG, RRAS, SLC47A1, OTUD6B, HOXA9, ENSG00000217801, PDCL3, BSCL2, PCED1A, CYP51A1-AS1, MEF2A, TMEM253, NPHS1, PLD2, CCDC138, MIR5091, CAMK2B, ZBTB25, PAPLN, MANF, SH3BP5L, URGCP, UCA1, AL157371.1,
GCKR, SPNS3, ELOC, CST1, PLXDC1, DBN1, ENSG00000275630, EDIL3-DT, JPT1, AC116036.2, ENSG00000271758, CDK11B, PHLDA2, NTF4, LINC00454, PIERCE1, DDX17, SLC9A6, ARFGEF3, SLC16A5, RPL13, LINC02139, AL360268.1, ENSG00000256632, ENSG00000228522,
ATAD1, NT5DC3, AC010333.3, UBFD1, ANKDD1A, TMEM234, NLRP2, ABHD13, CD9, LUCAT1, HERC4, GART, ANXA11, KCNC2, ETFA, AC117383.1, BIRC3, CHAMP1, AC006299.1, AC021549.1, TRIM62, TLCD1, ITGA9-AS1, AZIN1, NDUFAF3,
ZNF768, GLB1L3, FOXC1, ITSN2, SIN3B, ETS2, ZNF140, RYK, MLST8, SPTB, MRC2, PTP4A1, NPR3, SLC9A2, NFE2L1, CEBPB-AS1, DIP2C-AS1, TRPT1, AC010205.1, ANO7, RPPH1, MRPL39, MYO19, AC087276.2, ENSG00000234928,
RNF213-AS1, ZNF503-AS2, LGALS3BP, SPEG, TENT4A, KMT5B, ORMDL1P1, ALPL, IQSEC1, TMEM132A, ITPKB, SHC4, H2AC7, ENSG00000261582, AL031848.1, MCM2, NRSN2, TUBB4B, RNF207, AC092807.1, ENSG00000228572, LAMB1, ENSG00000271105, ZNF664, TRMT9B,
HEXB, UBXN2A, ENSG00000227398, TIPARP, IZUMO4, AC092807.3, NCF2, NRP1, PDLIM3, TBC1D3P1-DHX40P1, EIF3I, CECR2, RNA5SP448, CPVL, FRMD3, ENSG00000276067, MYO1C, ENSG00000274396, AGTRAP, C1orf21, SH2D2A, PEX10, NRSN2-AS1, ZNF696, ELF3,
ENSG00000238048, MAD2L1BP, WAC, ACP5, AC005696.1, VAC14, ASGR1, PPP1R3D, AC079790.1, SPATS2, DYM-AS1, ZNF823, H2AC11, MYO18B, MARCHF10, ENSG00000249650, INSM1, CCNO, ENSG00000261420, BCAP29, R3HDM1, RCOR3, CAAP1, AKAP8, RUSC2,
COL22A1, CYP4B1, ENSG00000244879, AL138885.2, PIGL, PDE7B, CRPPA, CD151, RNF123, ENSG00000232117, CDCA8, FBRS, TNIP2, ARHGAP8, VPS13A-AS1, AC091965.1, TBC1D24, AL645608.5, RIOK3, TJP1, SCYL3, UBE3A, KAZN, HMHB1, ENSG00000277311,
MINAR1, PIP5KL1, SYVN1, MIR4690, CACNB4, MAF1, DAGLA, LOXL4, LINC01709, NKAIN2, CYP7B1, ZNF43, ENSG00000253823, AL360012.1, ABCC3, NCAPG, CRAT, LINC02961, UBE2N, AC010504.1, AGAP1, OAZ3, APP, ENSG00000227203, SLC6A6,
CARM1, SLC25A36, RERG, RRAD, TCTA, AC009102.1, PSD2-AS1, FASN, ENSG00000249141, ENSG00000244239, TMEM129, NHEJ1, BRI3BP, AC010327.5, BMPR1A, TM7SF2, CEP85, GPC5-AS1, THADA, LINC01637, SART3, ENSG00000251003, RNU6-1227P, AKAP19, LOC124904478,
LNCOG, LOC124902769, FAAH, KCNC4-DT, UBC, AL513122.2, ARHGAP27, RNU4-2, AZIN2, MIR4466, ENSG00000238164, MIR4757, LRRC58, MTERF2, VLDLR-AS1, EARS2, EME2, HNF4G, AREL1, IGHV1-2, SPPL2A, AC097372.1, CLEC4OP, MED12L, CARMIL3,
NME3, AL162724.1, ANKRD2, LINC00592, IL32, ACKR2, LINC02614, SHISA5, TAS2R1, EP400, EXT2, SLC37A2, BDP1, NUP93, STXBP1, KDELR1, SLC22A3, ENSG00000277599, LOC107984948, PEDS1, NEK8, ENSG00000272693, PXDN, BAZ1A, LINC02997,
NOTCH1, ABCA11P, G3BP1, SAP130, ETV5, FRRS1, SH2D3C, AC005225.2, SLC25A5, RNF217, RIPK4, PKD1, TRAPPC9, RGP1, NABP2, RPS14, DHX58, AC124276.1, STX18-AS1, INPP1, LOXHD1, PROB1, PSMA4, DNAH17, SDS,
MPC1, HROB, LSM5, RPLP1, ENSG00000228750, LIMD1, SARAF, PTPRO, SEC14L2, MESD, PFKFB4, CRYBA1, TASOR2, AC011509.1, POLG-DT, AL590644.1, STEAP3, TRPC4AP, CLCN2, ARL4A, TICAM1, RBM15, ASPNAT, ENSG00000260650, ENSG00000273084,
TUBG1, ATP1B1, MIR4266, TLN2-AS2, CYP39A1, MLH1, NINL, FAM53A, NRDC, CRK, DYNC1I2, TANAR, CHD3, TGFBR3, RANGAP1, CRX, REV3L, KRT7, SYT8, ENSG00000264971, ENSG00000259863, HINT3, CREBRF, AP006621.1, PARP6,
DPH6-DT, HAGH, ENSG00000249689, C1orf122, GABBR2, AL121761.1, MIR3663HG, LINC01778, TRIM31, IL1RAP, AGT, CPEB2-DT, CREBBP, PLEKHH1, SPIRE2, WWP2, TFG, FER1L4, ACTN1, TBL1XR1, AC016586.1, CSRP2, PPT1, GALNT1, FAM193A,
INTS2, VWA3B, PAQR8, GFER, ARL6, USP14, AC137936.1, ENSG00000196741, ENSG00000273654, CCDC78, FMC1, RAPGEF2, AL121672.3, ZFAND3, ENSG00000253120, NFAT5, DDX59, AC055811.3, ENSG00000278451, ENSG00000267623, TUBD1, ALK, MAN1A2, ALG11, NUDT16L1,
BNC2, GTF3A, HPN, RNU7-136P, LDLR, LINC01648, AC004946.2, TVP23B, CEBPB, PAX8-AS1, GPR160, SPRED3, PRM3, PXMP2, SNX19, WNT5B, FBXO44, IVL, ENSG00000253921, KCTD13, GZF1, ZMIZ2, SLC5A5, LINC01567, TMEM240,
RARA, AIG1, TSC22D1, ASB2, CACNA1H, TPD52L2, ENSG00000225513, NDUFB9, KAT5, CREG2, SLU7, ENSG00000256950, TTC7A, H2AC21, CLTA, SLC35A4, LRP5L, ENSG00000269921, ZNF383, CHMP4A, SERPINB9, HOTAIRM1, PAM, LAMTOR5, CHML,
KIAA0586, MTRFR, TARS3, PERP, MRM1, COXFA4L2, KPNA7, SBNO2, ROR2, HLA-F, AP004609.3, USP16, AC023300.1, PLA2G6, ECE1, FAM135A, GPS2, LUC7L2, WDR45, KCNH8, PSG4, DTNB, THAP9-AS1, TIGD5, HIRA,
PHPT1, AC087893.2, CEMIP2, LINC02243, OGT, AFF4, SPNS2, CASP2, AC015912.1, SDC2, ELL, TTC39A, F12, LOC124906712, ARHGEF37, RN7SL546P, RBM19, RPRD2, ENSG00000279613, CT75, LRRC34, ATG16L2, FA2H, PTMA, ENSG00000230882,
MOB3A, ENSG00000216378, P2RX7, AC064801.1, UBQLN4, AKAP5, BZW1-AS1, HSPA8, PRSS3P1, MIR3143, SLC25A37, EGR1, TPD52, PTTG1, ENSG00000226944, FAM240B, MANEAL, EHD4, LRRC1, MYL12B, CLUH, POLR1G, ASS1, IGLC4, PRSS27,
TOM1L2, QDPR, SCN8A, TNS1, MAP3K2-DT, EDC4, ENSG00000133808, EHD1, LTAP1, NHSL1, SS18, L3HYPDH, AL034376.2, MTTP, BRWD1, BRD1, POPDC1-AS1, DCBLD1, SPSB1, ADAMTS7P4, STARD10, NRG2, AC004839.2, LOC124900530, ENSG00000233246,
ENSG00000225446, LRG1, TCF12, RNF224, LYNX1, ENSG00000137843, PGM1, ZCCHC8, NCAPD3, SNORD46, ANGPT4, ENSG00000280426, ELP3, MPV17L2, RANBP3-DT, AC138811.1, PCNT, SKOR1, CYP1B1-AS1, HTR6, MYH9-DT, MLLT6, LINC02798, MAPK15, GTF3C2-AS2,
TBC1D3P5, AL160411.1, LOC101928994, OSBPL9, TMT1B, CYP4F11, LOC100419046, GATD1, PSMG2, MIR548AW, OSBPL10, YPEL5, THRB, SLC66A1, SNHG25, AC007686.3, REEP4, CDKN2AIP, UMLILO, ENTPD6, BIRC2, FGFR4, ABCB1, CTNNA3, RIOK2,
KXD1, ENSG00000215023, KRAS, PNMT, MALSU1, LOC283299, C3, PLAU, TCIRG1, MTCO3P47, NAMPT-AS1, SATB2-AS1, ABHD12, TIPIN, PDXK, ENSG00000227634, ARID1A, PCSK7, AL592146.1, CTSD, CLPTM1, ENSG00000274864, EFNA5, MAP3K5, RUNX3,
TIMM10B, COPS7A, RPL28, MCCC2, ENSG00000279243, STX8, AC010271.2, CA13, NCOA7, IL4R, REXO2, SIN3A, MIR7-3, UNC45A, GUK1, LINC01431, ENSG00000226243, CIB1, LOC124904154, EIF4H, GSTA4, PEDS1-UBE2V1, ENSG00000233806, PROP1, CDC42EP1,
HLCS, LOC124900198, MEGF6, MIR4674, LARP1, H2BC15, ENSG00000272677, ENSG00000250644, AC007849.1, ZNF532, PPP2R2C, RNA5SP410, GALK1, YJU2B, ATOX1, ACBD4, ENSG00000229186, PMEL, WNT16, LINC02356, WNT1, MAST2, NUDT3, PKM, RHNO1,
PHF3, SPIN1, LINC02658, LINC03146, AL023881.1, F13A1, DSN1, RNU6-301P, SACK1G, HLA-B, EGFLAM-AS5, JPT2, SGO1, CYP2R1, AC022364.1, HSD52, TP53INP2, FAM120B, SGSM2, ZSWIM8, MSMB, MIR7848, CXorf58, SHARPIN, PIWIL4,
CCN2, TRA2A, C17orf114, ARHGAP45, ENSG00000248092, RIPOR1, ZFAND3-DT, MIR7845, AK4, USP47, LRRFIP2, SLC2A11, SCNN1A, LOC105372988, LIPI, FUZ, AC027290.1, UBTF, MIR22HG, DENND2B, H2BC4, LINC01460, CHCHD10, PRMT2IP, UQCRH,
TOM1, KCTD16, AC016831.1, RAET1K, LOC105372295, ENSG00000275157, IRS4, LGALS1, KCMF1, CPNE5, ZBTB5, AC099681.2, CC2D2B, CASTOR3P, NMRAL1, VSIG10L, KCNIP4, MFSD8, LOC100420385, TMEM63B, STC2, ENSG00000274934, RFFL, MIR4531, ADGRD1,
RAPGEF4, ENSG00000280916, NAV2, SNORA3A, AL161785.3, TRIM8, ENSG00000277466, ENSG00000271938, UCKL1, VPS18, AL157392.3, H4C16, AC051619.6, ATP5MC2, NR1H3, MT2A, LRRC61, PCBP2, FAM86EP, LAMC2, KHDRBS3, PDZK1, PRR7, RARG, CAPN15,
IPO5, SLC19A3, ENSG00000267332, AP005271.1, LMNB1-DT, CLCN4, AC087623.2, DNAJB2, C8orf58, ENSG00000279817, C17orf75, MTHFD1L, DSG2, AC009163.7, TMUB1, FSTL3, PDK4, SMIM29-AS1, SBF1, SESN1, CBX5, DRAM1, ASPSCR1, KIAA1671-AS1, LINC03016,
PER3, SNRPC, PTPN1, ENSG00000156273, EIF3B, LCAT, LAMA5, Z98752.4, KAT6B, SLTM, LIN9, WBP11, C12orf60, ZNF337, ZNF687-AS1, NAPG, HLA-C, CSTP1, RPS2P37, MAP4K5, CEBPA, SGK1, ENSG00000254427, POPDC1, UBE2I,
SCAT2, KANK1, KLHL40, PPT2-EGFL8, MAD1L1, CTDP1, BCL9L, CNOT12, BRPF3, TRA2B, MYL6B, PHF11, AMMECR1, ENSG00000239332, ZNF225-AS1, CNIH1, LOC124900275, MIR3200, RN7SL333P, TPRA1, ZKSCAN2, CIROZ, PFKFB3, GSEC, TMEM232,
CHRM4, PINK1, MMP24OS, ENSG00000224082, EIF2AK3-DT, C3orf70, PPP5C, ANXA9, STK11, ENSG00000205622, MAGOH, LINC02102, PTGER1, CFL1P1, LOC730668, HOXC10, PTPRS, NPR2, HOXB3, RGS19, DEK, ARL16, ENSG00000267905, MTDH, SMARCD2,
ZNF710, ENSG00000197182, RBMS3, ORAI1, ZNF619, SPHK1, TERT, AMPD2, PRPSAP1, TMEM105, AP001330.4, DSP, CELF5, AC003685.1, MAP1A, ENSG00000278513, LINC02167, ZNF529, AC011509.2, KPNB1-DT, LOC101927993, PRKAG2, LOC124900637, AHRR, QSOX1,
HMGN1P33, CHST15, LHX4, PON3, LINC00460, PRKACB, STPG4, PPHLN1, LRRC20, SACK1E, FAM86HP, CHPT1, REX1BD, ENSG00000233509, MICAL1, DUX4L18, TUBA1C, SLC52A2, TMEM150A, PSD3, RPS10, ACP1, UQCC5, GON7, CYP4V2,
ENSG00000267322, CCNO-DT, MIER1, DERL2, ATP10D, NME6, EDIL3, JMJD8, MIR4299, MOB1A, GGPS1, ZFAND6, COX7A2L, DHFR, CDKN2C, RN7SKP202, ENSG00000229140, ENSG00000257052, LPAL2, NXN, LCOR, PRICKLE1, PBX1, UFSP2, BMP1,
RTEL1-TNFRSF6B, ITGAL, ENSG00000272894, MED15, SLC2A4, LCMT1-AS2, DNAAF4, ASAP1, UBA2, IL6R, PARP2, FBXO2, IL7R, MIR4530, PPFIA1, AC090206.1, MFSD11, CELF1, RNU5B-1, AL109945.1, CNOT11, ERP44, MYOG, LOC105373496, PLEKHA8,
RHOC, RAD54L, TRIM52, RAB26, NDUFB4P2, ENSG00000239911, LINC00838, MIR3976HG, LONRF1, AFG3L2, GPR35, YBEY, CNGA3, RPLP2, SLC12A8, USH1G, AL161785.2, INTS5, MIR130AHG, USPL1, PRKCE, SMARCD3, EIF2AK3, NEDD4L, CCNP,
FUCA2, ENSG00000279476, MAPK8IP2, PIGW, AC245041.2, SNX29, LRRC74B, FAM86GP, RNF157, KLHL21, RBM39, CACNB2, OGFRL1, GCLM, LRP4-AS1, PTPRH, ENSG00000268858, PRKAB1, SAR1B, LOC100421158, CDCA7L, AC000035.1, AKIRIN1, ALKBH8, PNRC2,
ZNF48, EIF4E1B, SSNA1, DIPK2A, LDHA, RB1CC1, ENSG00000229694, RNA5SP155, BOLA3-DT, GHET1, ARK2N, KCTD1, ACADVL, MAGOH-DT, SELENOW, MRGBP, SEH1L, FANK1, MOGAT3, ZNF174, CASC2, HOXD11, AL050402.1, RN7SL418P, MPP2,
DGKD, TMEM51-AS2, ZMIZ1-AS1, CIB2, S100A2, CIZ1, AC011491.3, RNA5SP334, VCPKMT, RNU6-466P, LRRC37B, KRT13, HTR5A, WDR45B, TGFA, FLI1, ENSG00000198106, STAT5B, ZNF419, ENSG00000280211, ASPG, PLEKHA2, ENSG00000262001, MAZ, RUBCNL,
MED26, LTBP1, NCOA2, CLCN6, KRT18P12, CENPT, ENSG00000228829, MYL6B-AS1, LINC00471, ACSL5, RNU7-54P, EPHA4, METTL6, EIF3J, PCCB, KLF7, WWC2, ZC2HC1C, TMEM131L, RNA5SP60, LINC02577, SEC31B, TMPOP2, LRRC8E, SIRT2,
DLL1, AP006287.2, GDPD1, TMSB4X, LMNB2, ENSG00000279499, PTPRG-AS1, SRC, SRP14-DT, KLF13, ZNF670, SVIP, FOXJ3, ENSG00000235354, CDK11A, LINC01888, RNF215, CDRT8, ABL2, IL10RB, ABHD17C, LINC03002, LINC00922, DRAP1, TEF,
RPP25, OGFOD3, SIX4, SLC35B2, TKT, SCAMP3, ERI2, AC008764.6, LOC730098, LMF2, GCLC-AS1, PPP1R3F, ENSG00000253273, SCNN1D, IGHA1, ACTG1, CYRIB, LINC01503, HUS1, KIF19, COG1, GJC1, RPL15P4, ENSG00000228265, NEK9,
LMNB1, GFUS, TRMT11, VAMP3, CCDC88B, ABCA3, PRDX6, AC123595.2, WWP1-AS1, BORCS5, ATL2, FSAF1, ENSG00000224167, IKBKG, AK7, ABCG2, ABCA17P, MINK1, AC013356.4, INHBE, AL138762.1, ZMAT3, RAB24, ENSG00000234336, TCF25,
LINC01664, ENSG00000283138, ALDOA, SLC37A3, ILK, ABCD3, LY6D, GDPGP1, SREK1, AL135905.1, PPP1R42, HDLBP, MYEF2, TOP1MT, TPRG1, LOC101929609, LAMTOR2, TRAF3IP2-AS1, AC027682.5, SRRM2-AS1, EPHA2, YARS1, PIGH, SNX6, LINC01359,
ENSG00000272933, SRSF5, RBM5, APOM, URB1, LYRM1, FAM229A, AC091729.2, AFF4-DT, ATP6V1C2, AUP1, SLC22A15, ENSG00000263293, CEPT1, STK38L, RFX1, SCGB1D2, AIM2, PCNP, MIR3651, ENSG00000242136, DONSON, IL6ST, HTRA2, PTPDC1,
NIPSNAP2, SENP6, ACVR1C, AC091564.6, E2F8, AC009951.5, PHYHIP, FABP3, ENSG00000254670, PMAIP1, CCDC92, APAF1, MLEC, KIN, PRICKLE3, SRSF9, AC011510.1, DPY19L4, TWNK, TXNDC5, ENSG00000278922, RGS5, TP53BP2, DNMT3A, ABHD18,
LINC00886, ENSG00000255270, KCNN1, AC008966.2, ENSG00000253445, LOC100505942, SPOCD1, ADAMTSL4, EN2, AC079310.1, CLK3, TACC2, RNA5SP513, LINC01968, MIR1273C, RUSC1, ARID4A, PRKCH, KANSL3, FMR1, SERPINB6, RFWD3, ARHGAP29-AS1, GPR199P, NUDT16L2P,
CFAP61, PCYT1A, PPIA, GAPDH, Z82185.1, UBE2D3, TSSK3, ENSG00000231654, COMTD1, ENSG00000283189, SDK2, SHTN1, AC099314.1, UBE2J2, ENSG00000255400, ZNF346, IDH1-AS1, CANX, ALDH1A3, SLC25A25, TMEM248, ENSG00000280326, VPS41, PTPMT1, PPP1R12A,
F2R, NCOR2, MED18, PEX14, NT5C1A, WWP1, LINC01656, MIR3168, GHRHR, WWTR1, INO80, SMAD9, H4C8, CACTIN-AS1, RETREG1, FOXK2, CEP112, PNO1, SULT1A1, MIR6124, RBPJ, MROH7-TTC4, MYO18A, LRWD1, ENSG00000246877,
PMEPA1, ITGA3, SNX14, RPL27A, TFF2, PJVK, VPS9D1, NMNAT3, RAB11FIP3, YWHAZ, ACP2, ATOSB, GPRC5C, TMEM259, ENSG00000130703, KLHDC8B, FST, AC124067.1, MIR4734, LCMT2, ABCC11, NSMAF, AC022211.1, WDR20, CYREN,
BRSK1, ENSG00000279075, TRIM14, INPPL1, RNA5SP174, PRELID1, DDX41, ENSG00000228450, CLN8, IL15, SNORA13, LINC01640, LINC02569, BOD1L1, BIRC7, MIR583, AC079305.1, LINC01270, SETD6, CFAP20DC, CDC50A, EHBP1L1, CREBZF, ZNF746, JPH2,
HSP90AA1, HOXA3, EPDR1, IQCN, NECTIN2, ENSG00000225850, ENSG00000281808, LTBR, GPRC5A, PEBP4-AS1, RALGAPA2, GMIP, TPBGL, MYCBPAP, CEACAM16-AS1, ENSG00000148362, KLHDC3, PALM, ARL6IP4, USP3-AS1, GRAMD2A, COL9A2, IGLV2-33, NUDT8, AL137127.1,
GSAP, NOL4L, ZC3H11A, OTUD1, ENDOV, KLF4, GNA15, ME3, PGLYRP2, GRHL1, RRBP1, ENSG00000197912, PTPN11, CD83, PATJ, TVP23A, NUB1, FMN1, ENSG00000243243, TMEM238L, AC010745.2, SFXN4, PHF1, SACK1A-AS1, AC106028.2,
UPF1, STING1, ENSG00000272562, DRC11L, PIPOX, ENSG00000233531, AQP7, IQGAP1, SREBF1, ENSG00000247317, C11orf86, ENSG00000267852, NINJ2-AS1, ENSG00000227036, ZC3HAV1, ZMYND11, PSMD2, DNAJB5, RNF32, AC068580.1, MIR3140, ENSG00000278592, CPEB3, HELZ, KLRG2,
FLVCR1-DT, DCST2, BHLHE40, CGREF1, KRT80, AC013726.1, MOB4, OAZ1, AP001178.1, LOC124905092, KCTD2, ZFP2, PLA2G15, PDE7B-AS1, PALS2, LYZL6, CLDN4, FAM135B, BRI3, SHC1, EHD2, HMGA1, ZHX1-C8orf76, VPS28, BBS9,
STAT6, ENSG00000213204, TTI2, INTS15, MED24, AC011840.3, ENSG00000258989, CCBE1, PARK7, CELSR1, SLC48A1, AL049597.2, ENSG00000272801, ENSG00000274086, GLE1, PSMG3-AS1, NFKB2, DEFB109F, PPP2CB, CD79A, ZNF524, MPC2, NAP1L4, SLC25A45, CUEDC1,
KCNK1, HEMK1, ENSG00000283299, REPIN1, ZC3H7A, IQANK1, RFX2, SOX7, DERA, AC106028.5, SEC31A, ZNF606-AS1, LINC01964, CFL1, MTND5P41, TCEA2, RAB3IL1, ENSG00000227934, IBTK, ISCA1, TBX1, SETD4, LMNA, CSNK2B, GORASP1,
DCAF11, SLC1A5, ENSG00000226419, TSLIG2, LPAR2, AL118558.3, CD70, HM13, TMBIM1, USHBP1, SLC49A3, LRR1, ENSG00000278234, RNU12, MAPDA, TMEM87B, H2AC14, ANKRD11, HNRNPH2, IRF3, GAPVD1, BLVRB, TTC23, UBL7, CHRNA5,
MACIR, ARID1B, LINC03052, ENSG00000230284, SMTNL2, SCRT1, ASAP3, NOM1, LRMDA, SLC38A1, AC135166.1, LOC124905119, ENSG00000261220, CDK5, PLSCR3, ARFRP1, NELFA, STK10, GREB1, MYL6, TNPO2, ENSG00000281676, DLX4, CLNK, TNFRSF14,
DRAM2, ODC1, COQ4, SLC11A2, TBC1D26, NKILA, PPAT, AC004869.2, ENSG00000259239, CEBPG, ZNF395, ENSG00000230438, UTP3, SND1, SNORA11B, GABRE, RFX7, SP3, ERVK3-1, CYP51A1, SPOCK2, MYO6, MEST, MTR, ADAMTS6,
MAGI3, TRHDE, EMC8, ENSG00000264538, LEMD2, CCNL2, ARMC6, RNF144B, ENSG00000238266, ENSG00000236347, TMEM200B, CDH26, SHANK2, HID1, CDC6, USP1, GNAZ, ENSG00000232504, TMEM229B, CRADD, TRAK2, CDC73, CNTFR-AS1, ENSG00000231304, NOTUM,
BICDL1, ZNF8-DT, ZMYM6, OTOF, CCDC107, ANP32A, TMEM42, HPS1, KRT7-AS, CDH1, RPL34P22, ELANE, FES, ENSG00000278952, SMIM2-AS1, SERBP1, MGRN1, TNRC6A, GNA13, LOC105369167, AC114550.2, CDKN2D, PAFAH2, ENSG00000227706, ENSG00000217612,
NPPB, C10orf95-AS1, COPS5, TNC, ZNF41, FOCAD-AS1, CNDP2, CADPS2, SAXO1, AL138831.2, NPTX1, SLC25A46, MTREX, DRC3, ECSIT, ENSG00000268364, TMEM186, LRRC28, RNF10, PRDM4, MTA3, ZNF623, MRPL4, ENSG00000278144, ADCK5,
RASSF4, ARHGAP4, COXFA4, SPTBN2, ENSG00000266929, LTBP3, LINC02831, ENSG00000255730, PRECSIT, CERS5, VARS1, MIR548H3, ABCC8, C8orf76, ERG, AJ009632.2, LINC01376, NOB1, ENSG00000227799, FAH, SERTAD2, ENSG00000232121, AC008750.5, HNRNPUL1, AL356414.1,
SIRAL2, AL592431.2, MICAL2, ENSG00000273472, SUN1, STK24, ENSG00000257135, ENSG00000234509, WWC3, DNAH11, ENSG00000235009, PDZRN3, UPK3A, ATL1, TBKBP1, CD164, DDX6, AC020978.4, LINC02465, ENSG00000213761, PRADC1, MIR762HG, RPS16, GTF2IRD1, HEG1,
SH3D19, ROBO3, ZNRF1, RBCK1, AC127537.1, TPP1, LINC01732, SLC44A2, C11orf71, ENSG00000257129, SLC2A1-DT, RUSF1, SYNPO2L, ZNF256, ENSG00000232528, ST6GALNAC2, KIF1C, CEACAM7, DEGS1, SCAF11, ARL2BP, ABR, NDUFB10, TRAF1, PACSIN2,
LOC105370921, ANKRD33BP1, SEPTIN9, NDST1, ENSG00000271784, WT1, BLOC1S2, CBFB, TUSC1, DCUN1D4, ENSG00000272524, SAT2, ALDH16A1, PPP3R1, CRNKL1, SNRPA1, SNX9, KISS1, RUSF1-DT, RNASE11, SECISBP2, CCT5, SH3PXD2A-AS1, ZNF280D, CD59,
SLC25A42, EPB41L4A, NUDT2, RCAN1, CCND1, AC067930.1, RAB27A, TMEM222, TTC21A, IRX3, ALS2CL, PSME2, MICALL2, MRPS25, TRBV7-3, LOC124901990, LMCD1, FPGS, POLD4, MAST1, PRPF39-DT, DRC4, FLT4, Z93241.1, H3-3A,
NAMPT, BZW1, ENSG00000227110, EFHC1, ENSG00000242849, ENSG00000226652, ENSG00000238123, IGFBP3, MACF1, MTARC1, DCAF13, FLJ38576, TSPAN10, VWA2, ENSG00000241990, APBB1, ZNF22-AS1, NNMT, APC2, SCAMP4, ZNF414, ENSG00000244541, LINC01116, ARL13B, IGLJ4,
MAP2K3, USF2, TTC39B, EXOC3L4, NMT1, YIF1A, CXXC5, ENSG00000251309, A4GALT, AL359258.2, ENSG00000249572, AC026191.1, ENSG00000223485, EML2-AS1, LOC100131496, SMAD5, MAP3K8, FIGNL1, DHX29, RPL37A-DT, SPCS3-AS1, RBM20, SEC24B, TMEM144, OXA1L,
GSTM3, SPTBN4, HECTD1, LAMTOR5-AS1, LIMK1, AC022007.1, UFD1-AS1, FCER2, STX18, GATAD2A, DPH6, VGLL4, ENSG00000269026, GPX4, AC093512.1, ENSG00000279602, RAB5IF, RHOBTB3, CLDN6, ENSG00000238141, MTND5P19, ACIN1, SLC39A12-AS1, BECN1, HNRNPD,
DNAAF6, CIBAR1-DT, MB, ENSG00000273137, CAPRIN2, MYZAP, TAFAZZIN, AL450468.2, CAPZA2, ENSG00000259275, CAMK4, CYB5R4, LOC124900372, ZNF418, SLF1, ANO10, ARHGEF2-AS1, ENSG00000229766, SOX9-AS1, DDHD1, ESR2, MSANTD2-AS1, ENSG00000224761, ENSG00000261691, PLD1,
LATS2, MCAM, AIRIM, TXNRD1, DNASE1, LINC02541, TM4SF19-AS1, Z93930.3, ENSG00000216560, ENSG00000270419, EEF1AKMT3, AL355075.3, MATN2, FXR1, ZNF565, CENPH, AC009542.1, ELP6, NKAIN1, ENSG00000250174, ENSG00000259354, AP003174.1, HTR3A, ENSG00000224535, ENSG00000279515,
ENSG00000260285, CACNA2D3, FAM25A, DYNLT3, PDS5A, PSMA7, AC099343.2, PREB, AC090409.1, ZNF32, DHFR2, RPS2P57, GPRIN2, SHPRH, MIR4642, HSPA9, MROH7, ENSG00000277524, SNORA17A, RAG1, CENPA, U47924.2, FOXP4-AS1, ZNF839, FBXW5,
GRK6, WDR36, ENSG00000251151, ENSG00000229862, MAPK3, AC073283.2, MTCYBP19, RILP, ALDH3A2, AC027449.1, ERCC2, AC078929.1, ATP5PB, ZNF432, OGFR, PIK3R2, HOXA4, SEZ6, MAP1B, MDM2, GRAMD1A, MRPL34, ENSG00000279487, WEE1, LINC00639,
AC015813.4, EEF1D, NAAA, CFDP1, IFNAR1, MIR3188, PPP5D1P, ITGB1, EP400P1, SPRYD7, DELEC1, AL354892.1, ADGRB3, ENSG00000231648, INKA2-AS1, MYH9, SIGIRR, TCAP, MAP3K2, NRP2, G6PD, ETV4, P4HA2, CHCHD2, SUCLA2-AS1,
SNAI1, AC022509.4, RPL22P19, THAP9, ENKUR, MAT2A, FERMT3, ERRFI1, ENSG00000257924, PCNX2, SUPT5H, DTNA, STAT4, AC008735.1, ENSG00000231467, TBC1D8-AS1, AL645608.8, CCR5AS, ZNF175, SMG1P3, CRYZL2P, AC025766.1, INKA2, ENSG00000232855, ZNF76,
MTHFSD, CASC18, PCDH7, RNU6ATAC32P, NDUFV2, WFIKKN2, CIBAR1, AL049780.2, SNX8, G0S2, SLC47A2, ZNF776, Y_RNA, SNORD104, OBSL1, ERCC1, WDR6, ESPN, SYT12, RPL37A, SLC25A6, BCL2L13, LOC124903398, HSPG2, NAIF1,
ENSG00000258623, AF121898.1, VPS35, AC010336.1, AC100871.2, PDLIM7, POLR2D, DENND2C, RENBP, OSTN-AS1, BX539320.1, ARMH4, CRIP2, SBDS, TGFBRAP1, UCN2, ENSG00000281311, FUNDC1, SH3YL1, SCMH1-DT, SOX5, LBH, SLC45A4, SMPD3, KRT19,
ENSG00000267594, PTDSS1, AL353803.5, DISP2, AC021016.3, CDC42BPG, RPL6, LINC01827, TACC3, AC017104.1, NAGLU, AMZ1, SLC16A1, ABCD4, FOXN3, ENSG00000269303, EOLA1, DRC10, HDAC7, EIF4E2, RN7SL326P, SPIRE1, TRMT61A, NAPRT, DCAF6,
ACAT1, CST4, IFT122, B3GALT4, SALL1, PAPSS2, BAIAP2L2, FRMD3-AS1, PRMT2, ENSG00000273049, SLF2, SLC44A1, RNF4, TMEM184B, RNY1, TYMS, FASTK, HOXB-AS3, FBXO34, ARFGEF2, CRIM1, MGAT4A, SH3BP2, ZNF491, ARHGAP22,
XXYLT1, PPT2, ZNF133, CBR3-AS1, ANKRD12, ACSM3, ASB1, MIR4507, ARHGEF6, ENSG00000271200, AC063962.1, RNF13, ARPP19, PRRT1, NOP16, AGAP12P, PCOLCE, LINC01797, PLA2G4E-AS1, EMC3, LOC100505782, RPL31P25, ENSG00000271874, GTF2IRD1P1, NPC1,
BRD10, UNC13A, OR10J6P, AC006482.1, ZNF600, PIGV, DDX60, RFC5
